# boutonneuse fever

Organism: Homo sapiens
Source: Harmonizome dataset DISEASES Text-mining Gene-Disease Association Evidence Scores
Set type: disease
Association: gene-disease associations from automated text-mining of biomedical literature
Measurement: association by text-mining

A spotted fever that has_material_basis_in Rickettsia conorii subsp conorii, which is transmitted_by dog tick (Rhipicephalus sanguineus). The infection has_symptom fever, has_symptom eschar (usually single), has_symptom regional adenopathy, has_symptom maculopapular rash on extremities. (Human Disease Ontology, DOID_14095)

Genes (50):
SOCS1, IRS4, AFF2, USP18, IRF9, ISG15, CS, GBP1, USP9X, SPTBN2, OAS1, IRX2-DT, THBD, ISG20, CAV2, IFT122, SERPINA5, IL1A, CTTN, IRF7, TNF, VCAM1, ICAM1, IVD, CCNE1,
STAT1, G6PD, XRCC6, CBL, VWF, KLKB1, SELE, AVP, IRF1, IDO1, RELA, F12, MX1, CCL2, IL10, TLR4, SERPINA1, CDC42, ALPG, ALPP, ALPL, IFNG, CRP, SELL, CXCL9
